# GABA-gated chloride ion channel activity (GO:0022851)

Organism: Homo sapiens
Source: miEAA, GO Annotations indirect mature

microRNAs (213):
hsa-let-7a-2-3p, hsa-let-7a-3p, hsa-let-7b-3p, hsa-let-7f-1-3p, hsa-let-7f-2-3p, hsa-let-7g-3p, hsa-miR-100-3p, hsa-miR-103a-3p, hsa-miR-107, hsa-miR-1185-1-3p, hsa-miR-1185-2-3p, hsa-miR-1208, hsa-miR-1224-3p, hsa-miR-1236-3p, hsa-miR-1238-3p, hsa-miR-1238-5p, hsa-miR-1250-3p, hsa-miR-1251-3p, hsa-miR-125b-5p, hsa-miR-126-5p, hsa-miR-1260a, hsa-miR-1260b, hsa-miR-1266-5p, hsa-miR-1271-5p, hsa-miR-1273h-3p,
hsa-miR-129-5p, hsa-miR-134-5p, hsa-miR-136-3p, hsa-miR-136-5p, hsa-miR-141-5p, hsa-miR-1470, hsa-miR-153-5p, hsa-miR-181b-2-3p, hsa-miR-181b-3p, hsa-miR-182-5p, hsa-miR-183-3p, hsa-miR-188-3p, hsa-miR-190a-3p, hsa-miR-1910-3p, hsa-miR-203a-3p, hsa-miR-205-3p, hsa-miR-211-3p, hsa-miR-222-5p, hsa-miR-2355-3p, hsa-miR-24-3p, hsa-miR-2682-5p, hsa-miR-26a-1-3p, hsa-miR-26a-2-3p, hsa-miR-26b-5p, hsa-miR-297,
hsa-miR-298, hsa-miR-302c-5p, hsa-miR-3065-5p, hsa-miR-30a-3p, hsa-miR-30d-3p, hsa-miR-30e-3p, hsa-miR-31-3p, hsa-miR-3118, hsa-miR-3120-5p, hsa-miR-3121-3p, hsa-miR-3140-5p, hsa-miR-3148, hsa-miR-3156-3p, hsa-miR-3163, hsa-miR-3164, hsa-miR-3177-5p, hsa-miR-335-3p, hsa-miR-335-5p, hsa-miR-34b-5p, hsa-miR-34c-5p, hsa-miR-3529-3p, hsa-miR-3622a-5p, hsa-miR-3646, hsa-miR-3659, hsa-miR-3672,
hsa-miR-3678-3p, hsa-miR-3679-3p, hsa-miR-374a-3p, hsa-miR-374a-5p, hsa-miR-374b-5p, hsa-miR-382-3p, hsa-miR-3924, hsa-miR-3926, hsa-miR-411-5p, hsa-miR-424-3p, hsa-miR-4264, hsa-miR-4269, hsa-miR-4270, hsa-miR-4284, hsa-miR-4307, hsa-miR-4329, hsa-miR-4420, hsa-miR-4423-3p, hsa-miR-4438, hsa-miR-4441, hsa-miR-4443, hsa-miR-4446-5p, hsa-miR-4452, hsa-miR-4469, hsa-miR-4482-3p,
hsa-miR-449c-5p, hsa-miR-4503, hsa-miR-4518, hsa-miR-4524b-3p, hsa-miR-4528, hsa-miR-4639-3p, hsa-miR-4658, hsa-miR-4659a-3p, hsa-miR-4659b-3p, hsa-miR-4667-3p, hsa-miR-4691-3p, hsa-miR-4691-5p, hsa-miR-4698, hsa-miR-4703-3p, hsa-miR-4743-3p, hsa-miR-4758-5p, hsa-miR-4768-5p, hsa-miR-4778-3p, hsa-miR-4778-5p, hsa-miR-4789-5p, hsa-miR-4790-3p, hsa-miR-4795-3p, hsa-miR-4797-3p, hsa-miR-497-3p, hsa-miR-5003-3p,
hsa-miR-500a-5p, hsa-miR-5011-5p, hsa-miR-511-3p, hsa-miR-5197-5p, hsa-miR-520d-5p, hsa-miR-524-5p, hsa-miR-545-5p, hsa-miR-548aa, hsa-miR-548ac, hsa-miR-548ae-3p, hsa-miR-548ah-3p, hsa-miR-548aj-3p, hsa-miR-548am-3p, hsa-miR-548ap-3p, hsa-miR-548aq-3p, hsa-miR-548bb-3p, hsa-miR-548d-3p, hsa-miR-548h-3p, hsa-miR-548j-3p, hsa-miR-548s, hsa-miR-548t-3p, hsa-miR-548x-3p, hsa-miR-548z, hsa-miR-552-3p, hsa-miR-552-5p,
hsa-miR-5580-3p, hsa-miR-5582-3p, hsa-miR-5584-5p, hsa-miR-5586-3p, hsa-miR-567, hsa-miR-5692a, hsa-miR-574-5p, hsa-miR-6124, hsa-miR-627-3p, hsa-miR-6511a-3p, hsa-miR-6511a-5p, hsa-miR-6511b-3p, hsa-miR-6515-3p, hsa-miR-6515-5p, hsa-miR-653-3p, hsa-miR-654-3p, hsa-miR-670-3p, hsa-miR-6715b-5p, hsa-miR-6731-3p, hsa-miR-6749-3p, hsa-miR-6754-5p, hsa-miR-6758-3p, hsa-miR-676-3p, hsa-miR-6760-3p, hsa-miR-6777-3p,
hsa-miR-6784-3p, hsa-miR-6790-5p, hsa-miR-6792-3p, hsa-miR-6792-5p, hsa-miR-6802-3p, hsa-miR-6808-5p, hsa-miR-6809-3p, hsa-miR-6817-3p, hsa-miR-6818-5p, hsa-miR-6820-3p, hsa-miR-6833-3p, hsa-miR-6849-3p, hsa-miR-6862-3p, hsa-miR-6864-3p, hsa-miR-6867-5p, hsa-miR-6873-3p, hsa-miR-6875-3p, hsa-miR-6888-3p, hsa-miR-6893-5p, hsa-miR-6894-5p, hsa-miR-7110-3p, hsa-miR-7150, hsa-miR-7151-3p, hsa-miR-7154-3p, hsa-miR-7159-3p,
hsa-miR-765, hsa-miR-766-5p, hsa-miR-8063, hsa-miR-8068, hsa-miR-8081, hsa-miR-873-3p, hsa-miR-885-3p, hsa-miR-892a, hsa-miR-940, hsa-miR-943, hsa-miR-96-5p, hsa-miR-98-3p, hsa-miR-98-5p
